# facial dermatosis

Organism: Rattus norvegicus
Source: Rat Genome Database disease ontology annotations
Evidence codes: ISO sequence orthology

Skin diseases involving the FACE.

Genes annotated directly (1):
- C9 (complement C9): ISO from CTD PMID:11359403

Further genes annotated to more specific terms (1):
- Cyld (CYLD lysine 63 deubiquitinase)

Identifier: DOID:3134
Synonyms: facial dermatoses; Favre Racouchot Syndrome; Nodular Elastoidoses; Nodular Elastoidosis; Nodular Elastoses; Nodular Elastosis
Parent terms: is a skin disease
Child terms with annotated genes: multiple familial trichoepithelioma 1 (1)
